# Binswanger's disease

Organism: Homo sapiens
Source: Enrichr library Rare Diseases AutoRIF ARCHS4 Predictions
Set type: genes associated with a disease
Resource: https://amp.pharm.mssm.edu/geneshot/

Genes (200):
PFKFB3, RASSF4, MINK1, TYMP, ITPK1, TMEM259, KIAA0930, GRAMD1A, SLC2A6, CD68, NCS1, MTSS2, LRP1, PPARD, CLCN7, NUCB1, SOCS3, GRN, NCOR2, VSIG4, CST3, ABCA2, ENG, EHD1, ATXN7L3,
TAOK2, AGAP3, MGLL, PLEKHO2, APOE, LILRB4, C1QC, TTYH3, DNAJB2, FTL, GAK, RNH1, NPL, CTSB, SLC38A10, CTSL, TMBIM1, RAB5C, PLD3, OSGIN1, SCAF1, ABCD1, ABR, CTSA, TRIP10,
MGAT1, TSC22D4, NR1H3, TMEM127, PLAUR, SQOR, FCGRT, SIRPA, CREG1, ACP2, PDE4A, IFI30, NECTIN2, MMP14, CTSD, NFKB2, SLC15A3, ARHGAP31, GRINA, TNS3, PNPLA6, ALDH4A1, RAPGEF1, DNAJC5, TBC1D9B,
ABHD12, CAPNS1, CAMTA2, PPP1R9B, BCL3, HEXB, ANAPC2, PPP6R2, NINJ1, LGMN, TFE3, WDR81, NFE2L1, PSAP, GPR84, FTH1, TNIP1, RALGDS, INF2, SPSB1, SEMA6B, C1QA, MMP19, PIP5K1C, TPCN1,
RNF19B, CHMP4B, ARL8A, WBP2, NAPA, PKD2L1, MAFG, RELB, NACC2, CLIP2, AMPD3, GNAI2, RNASE1, USF2, MAPKAPK2, MAP7D1, OGFR, VAC14, ATRN, NAGLU, FOLR2, DPP7, PXDC1, PPP1R12C, TSPAN4,
ARHGEF2, PLEKHM2, GAS7, MYO9B, ARHGEF10L, RXRA, LYNX1, EMILIN2, METRNL, PIM3, MMP9, FAM20C, GM2A, CYP27A1, CTSZ, TMEM63B, RAB7B, MAN2B1, ACAP3, RAB35, TPP1, AP1B1, UNC93B1, SRC, SBF1,
GAA, BCL2L2, NDRG2, PLXND1, ARHGEF11, CDC42BPB, TOM1, GNB2, SPHK1, REXO1, SLCO2B1, SQSTM1, CCR5, AP5Z1, IGSF8, PI4K2A, PDXK, DAGLA, SIGLEC1, LAMP1, RP11-295K3.1, IL1RN, SDF4, CD81, NDST1,
PRKACA, SORBS3, STAB1, IER3, ZSWIM8, TICAM1, ATN1, CD14, ZC3H12A, CD163, CAPG, SLC66A2, TOLLIP, AGPAT3, PC, FURIN, CEBPB, CLPTM1, SBNO2, ATP6V0C, ICAM1, CSF1R, ACP5, CIC, PILRA
